# hsa-miR-5581-3p

Organism: Homo sapiens
Source: ENCORI (starBase), predicted sites supported by Argonaute CLIP-seq

Targets (396):
SOS1, AC021087.5, TIMM17A, FADS1, KIF22, DTL, WDR36, UBE2W, FBXL20, NFKBIA, ANK2, RSPRY1, PNKD, PRR14L, CALCOCO1, PDE2A, FAT3, PPARGC1B, SOX5, F2R, TRIM54, DEPDC1, DPP8, ZMPSTE24, PRLR,
BMPR2, MRS2, HMGB1, ZDHHC23, JPH4, ESYT2, KCNC2, USP42, CDC42BPA, KLHDC2, ARIH1, MZT1, JAM3, MBTD1, VPS13A, BCCIP, ADAM22, QSOX2, FHL1, ADCY6, PIK3C2A, UBE2K, BLOC1S5-TXNDC5, SERTAD2, DIP2B,
RGL3, AC005324.3, NFIB, GOLGA8B, CEP350, MRTFA, RAB11FIP5, TDG, PTPN9, NOLC1, RBM23, USP1, CUL3, DDI2, TBX18, CCNT2, TNRC6B, TLK1, SEC23IP, PEG3, KCNJ2, FAM241A, SHC1, RAB3GAP1, SNAI2,
RYR2, TDP1, TCEAL4, DYNLL2, ZFHX3, TLE4, TM9SF3, ZDHHC17, AEBP2, BEX3, DUS4L-BCAP29, KPNA1, SETBP1, HOXC11, FOSL1, PTPRK, STX3, GNB5, TOMM7, SAMD9, PDGFC, TLE1, SRSF11, CNOT2, METAP1,
CALD1, LRATD2, ATL3, AP3M2, TGFBRAP1, MFSD6, DNAJB6, RC3H2, AGPAT5, KCNG3, CAMSAP1, MS4A1, AC106886.5, TYW3, MACIR, INO80, DNAJA2, SCOC, TNFRSF10D, DDX18, HSPA4, TMF1, UBE2N, SHTN1, CGGBP1,
MMD, TET2, CDC25B, MFAP3, FGD6, AL121758.1, PHACTR2, G3BP1, RAP2C, PCDH9, SPECC1, PGK1, BAZ2A, ZNF207, SNRNP70, SLC1A2, KIAA1143, DCTD, SLITRK1, REST, PPP1R3B, TMX3, ZNF260, KLF9, FAM168B,
WDR26, TENM1, DAB2, UBN2, RAD18, PRDM4, ENPP2, EVC, NDC1, ZIM2, CBX5, CELF1, RPS15A, NR3C1, PRUNE1, MRTO4, BCL9, RNF144B, ATP6V0E2, PTK7, JMJD1C, BTG1, VCL, MPEG1, ADGRL3,
CCDC117, PCSK9, CEP170B, RSF1, DDHD2, PURA, MPRIP, IRF4, UHMK1, KLHL15, CD164, GRIA2, SSR1, TBC1D23, BCAT1, GLCCI1, NSD2, CPSF6, SVIL, RMND5A, ARFIP1, JUN, FRMD8, SLC67A2, RANBP2,
ZNF584, PIM1, PPP1R9A, IPPK, KLF12, USP46, ZEB1, TCEAL7, CXADR, MAPK6, MGA, ZNF197, MEIS1, RBM26, PCMTD1, EFNA5, ZFAND5, SLC40A1, ZNF286A, FKBP10, USP22, ZNF12, MTPN, RNF182, EYA3,
ATF6, BCLAF1, WASF1, FAM222B, PRPSAP1, IPO5, PPT1, DST, PNMA1, COX15, SLC8A1, RAB11A, TAF5L, CERT1, ZNF148, ARNT, MAN1B1, STEEP1, CAMSAP2, PEAK1, MRPL19, CCDC186, METTL3, AGO1, SNCB,
VPS41, SNX18, HAPSTR1, KLF3, GTPBP2, TBL1XR1, PIGB, PEG10, MEPCE, MAX, NCOA3, SYNCRIP, TNKS, HNRNPA3, MED1, PRRC2C, GXYLT1, CTDSPL, ZNF318, RARB, LNPEP, NAP1L1, ELL2, BTF3L4, SNRNP200,
USP4, TMEM106C, EEA1, ZNF460, EIF6, BAZ1B, EFCAB14, DHX38, CLIC4, CRAT, HMGCR, TMEM9, NFIA, MBD1, PPP4R2, DESI2, VOPP1, RNF145, ZBTB18, ZNF805, FBN1, GSPT1, NHLRC3, EPB41L4A, PIGK,
PCBP2, BBS10, PALM2AKAP2, XBP1, FAR1, SYBU, TTPAL, GTF2A1, WDR33, MTHFD2, DHX33, STARD4, SESN3, DICER1, ABLIM1, NUDT16, FNDC3A, HEY1, CSTF2T, ZCCHC3, RAB4A, TMEM184C, CPEB2, ARID2, SORT1,
PTGES3, CD2AP, IPO9, SHPRH, LCOR, SH2D1B, HABP4, TMX4, ZBTB35, NHSL1, AL096711.2, RASA1, MRPL33, PANX1, MRPS6, NREP, AGT, AL121753.1, PDE1C, SRCAP, MACF1, FOS, ANO5, CNTNAP2, CCDC47,
FOXP2, NFYC, ABHD17C, KIAA0408, SMARCAD1, IGFBP1, MAP3K1, SRXN1, MSL2, VIL1, SOX2, WDR6, SPIN4, TXNDC5, CAND1, RPL32, SLCO1A2, NEDD4L, ACVR1B, HSPA2, FDX1, PPP2CB, KDM5A, KATNBL1, THBS1,
FSTL1, GABRA1, MRPS34, PDCD6, ARNT2, HIVEP1, DAG1, NUP58, IKZF5, ALDH1B1, NIPA1, DYNLL1, SLC44A1, YWHAE, RNF111, CNTN1, AFAP1, MBNL3, AFF4, TMED7, KRAS
